microRNA set: RAB33A
Species: Homo sapiens
Database: miEAA, NPInter mature

microRNAs (5):
- hsa-miR-1208
- hsa-miR-224-3p
- hsa-miR-377-3p
- hsa-miR-586
- hsa-miR-744-3p
